# ribosomal large subunit binding

Organism: Dictyostelium discoideum
Source: Gene Ontology annotations
Aspect: molecular function
Evidence codes: IBA biological aspect of ancestor; IDA direct assay; IEA electronic annotation; ISS sequence or structural similarity

Binding to a large ribosomal subunit.

Genes annotated directly (6):
- DDB_G0268518 (hypothetical protein): enables, IBA
- DDB_G0268758 (hypothetical protein): enables, IEA
- DDB_G0289583 (DUF814 family protein): enables, IBA
- eIF6 (eukaryotic translation initiation factor 6): enables, IDA PMID:21803848; IBA; IEA; ISS PMID:16814427
- nmd3 (60S ribosomal export protein): enables, IEA; ISS; IBA
- rnf160 (RING zinc finger-containing protein): enables, IBA

Further genes annotated to more specific terms (1):
- DDB_G0293938 (hypothetical protein)

Identifier: GO:0043023
Parent terms: is a ribosome binding
Child terms with annotated genes: mitochondrial large ribosomal subunit binding (1)
